Organism: Caenorhabditis elegans
Source: Alliance of Genome Resources disease annotations
Evidence codes: IEA electronic annotation

Associated genes (2):
- bra-1 (MYND-type domain-containing protein): implicated via orthology, IEA based on ZMYND11 (Hsa)
- bra-2 (MYND-type domain-containing protein): implicated via orthology, IEA based on ZMYND11 (Hsa)

Disease: autosomal dominant intellectual developmental disorder 30
An autosomal dominant intellectual developmental disorder that has material basis in an autosomal dominant mutation of the ZMYND11 gene on chromosome 10p15.3.
Identifier: DOID:0070060
Synonyms: autosomal dominant intellectual developmental disorder-30 with speech delay and behavioral abnormalities; autosomal dominant intellectual disability 30; autosomal dominant mental retardation 30; autosomal dominant non-syndromic intellectual disability 30; MRD30; ZMYND11-related condition
Parent terms: is a autosomal dominant intellectual developmental disorder
